Organism: Homo sapiens
Source: Enrichr library DisGeNET
Set type: genes associated with a disease
Resource: https://www.disgenet.org

Genes (589):
MSH6, INSM1, MMP9, SIGLEC7, PIK3CD, MYCN, ATF5, SYP, PIK3CG, PCGF2, MAX, MMP15, PWAR4, SFRP2, FOXG1, TNC, RPL30, EGFR, MCM7, ABCB1, UBE2J1, FOXM1, HIF1A, PSMD9, ALX4,
TRE-TTC3-1, EHMT1, HMGB1, PTGDS, MELK, WNT1, FRZB, FOLR1, CASP8, SOCS6, IL2RB, GNAS, HPSE, PRL, FGFR1, SLIT2, EZH2, TPM3, EP300, KIF14, CASP9, EIF4E, EN2, TRH, MIR431,
BRCA2, CCND1, LDHB, CRH, EEF2K, PAX5, MAP2K2, EPOR, HHIP, SMYD4, KIF3A, ASPH, S100A6, GLI1, ITGB1, BRD3, INPP5E, TREH, DNMT1, DNAJC15, ESR1, SUN2, DLEC1, KDM6A, FZD1,
PLAU, SUB1, FOXR2, PTK2B, NFKBIA, GFAP, EPHB2, RICTOR, MIR221, CSF2, EPHA3, COL9A2, MNT, TGIF2, SRRM2, HAND1, WNT5A, BRD2, TBC1D9, PNO1, MIRLET7E, MIR17HG, HIC1, ASCL1, SLC25A16,
MAP2, PLEC, ROBO1, DDX53, HTC2, CDKN2A, SF3B6, COMMD3-BMI1, MAP4K1, ARHGAP36, ABCC1, DCX, NEUROD2, HGF, MIR20A, SFRP1, HSP90AA1, NR4A1, GABRA5, MDM2, CDK1, CXCL12, HES1, IL4, PDGFB,
TNKS, HMGA1, CDKN2B, ASMT, S100B, DNM2, GLI3, MSH2, AHR, MAPK3, GLI2, SOX11, EEF1D, IRS1, TMED7, MIR192, GSTT1, IFI27, SNCA, TNF, MTOR, IGFBP2, CDK16, MIR383, CDK14,
GAST, CTSB, COL9A1, SPINT2, LIF, FABP4, IRS2, BRD4, BCAT1, CCAT1, CADM1, CTNNB1, DKK1, CCND2, OLIG2, ZIC2, L3MBTL2, SNCB, SNAP25, ERBB4, CSF1R, PALB2, EPHA7, PAFAH1B1, KAT8,
CAMK1, REST, MED27, AXIN2, MEF2A, PTEN, GFI1B, CD163, FUT4, CDH1, KDM4C, TNR, POLDIP2, WNK1, LRPPRC, STAT3, IL6, SNED1, LAMTOR2, SKP2, MEIS1, WNK4, RPS20, HMOX1, USP37,
KAT2B, AHSA1, ROR2, PROM1, MMP2, MAD1L1, GORASP1, MXI1, HOXA5, MCM3, MAP2K5, PRSS55, CALM3, CDK2AP2, F3, MAPK1, MIR199B, RBMS3, PAX3, NTRK3, TNFRSF1B, NPR3, GRM4, ZNRD2, SMAD3,
MIR935, MAPK8, CALM2, HDAC5, TSC1, PTTG1, PRKAA1, CREBZF, MCM4, DHDDS, CSF3, DDX46, COL9A3, PKM, KAT6A, AURKB, RAD51, CTNNBIP1, ERBB2, PTBP1, CRABP2, FLI1, AKAP12, SIRT1, NNAT,
SLC16A1, KCTD11, MIR31, IGF2, BOC, AIMP2, NRAS, EZR, AURKA, MDK, PPARG, MIR30D, MIR100HG, PLK1, CREBBP, RNF19A, HDAC1, ACP3, NES, SP1, ZBTB18, KIF1B, POU5F1, CCNE1, CD274,
CRK, FAS, MXD3, PMS2, DRD4, SOX4, S100A4, KDM4B, HPGDS, BCL2, DYNLL1, NFKB1, RELA, KCTD6, KMT2C, DIS3L, FAP, DLC1, CCL2, KIT, MIR182, PPM1D, S100A10, GSTM1, GFI1,
DCTN6, MET, HDAC9, IFNB1, L1TD1, STMN1, NLRP2, NOTCH2, LAMC2, MIR17, IL6ST, UHRF1, DMBT1, PIK3CB, OTX2, L3MBTL3, ABR, NT5E, CHPT1, SLC1A2, ASPM, WEE1, CDKN2D, RPP14, EYA1,
SOX2, TP73, SOCS1, CDCA7, TGFB2, SPZ1, TERT, RAC1, PCNA, C3AR1, JAG2, TNFRSF10A, NEUROG1, GRK5, BTRC, ITGA2, MAPK7, SCML2, GSN, KCNA1, VIP, PIN1, MIR324, PARP1, MED1,
DNER, ITGA9, E2F1, PSIP1, NEURL1, PRKDC, BIRC5, FBXW7, MIR494, EIF4EBP1, WLS, SPARC, EPHB1, SDC1, RIOX2, LHX1, THBS1, MLH1, CXCR4, MIRLET7A2, VIM, ELAVL1, ATM, MIR183, GPC3,
MIR10B, OVCA2, DKK3, BMP2, SOX9, DLL4, UNC5B, GRB2, CCM2, TMED7-TICAM2, GNL3, S100A9, IGF1R, LASP1, NTN1, GSK3B, SCN8A, FSTL5, GSTM2, TIMP3, DAPK1, TF, LIFR, SHH, CUX1,
PRAME, KDR, NGFR, DVL2, ATOH1, HK2, MIR125A, NTF3, RBP2, TESC, FASLG, GRAP2, F2RL3, MAPK14, SSTR2, TUBB3, FHIT, TFRC, ZNF331, TP53, NT3, MIR21, RITA1, IFNG, MIR512-2,
MIR367, NUDT6, ZMYM3, COL18A1, SLC5A5, PRDX3, GRIA1, IL13, IGF1, RIOX1, ZIC1, ACHE, PRDM2, SLC12A3, FGF6, PDGFC, MIR106B, MIR124-1, USP7, TSC2, TMEM200A, MIR495, BTG2, PINX1, DAB2IP,
POLD1, KLF4, PRKAB1, KCTD21, NRP2, PAX6, MYC, LINC01194, AKT1, CIZ1, MAP2K7, TNFSF10, CD24, CDC25A, MARCKSL1, MCM2, SUFU, COL1A2, MIR34A, MIR19A, AR, NOTCH1, ASS1, IGFBP3, HNF4A,
AXIN1, GJA1, CRMP1, SYT1, CDKN2C, NTRK1, PTCH2, HGFAC, SST, MKNK1, EFNB1, CDK6, DAG1, MPL, RASSF1, MPG, SNAI1, S100A1, MSI1, IDH1, DDX31, BAG3, CRISP2, PID1, GSR,
KMT2D, HCLS1, IRF2, DLAT, PDGFD, CALB1, LIN28B, SAGE1, KCNH5, BDNF, CIC, ESRG, KCNA3, CCNB1, METAP2, NGF, MIR33B, S100A2, RFX1, DICER1, MXD1, PDGFRB, SCG5, PDCD4, SGSM3,
MIR128-1, GNRH1, OTX1, FGF2, MKNK2, GNE, CDKN1B, TTR, PHF5A, EPM2A, BMI1, ARHGAP24, IRF1, PDGFRA, COMP, DDX3X, MGMT, NEUROD1, APC, STRADA, FBXW10, CD1D, LIG4, MIR378A, PIK3CA,
TICAM2, PRKAA2, VAV1, MIR520G, WT1, GCN1, MYCL, PTCH1, SMARCB1, MAP2K1, CDCA7L, VEGFA, POU4F1, DHX16, RPS6KB1, TWSG1, CIB1, KHDRBS3, REN, CTNNBL1, CDK5, SF3B2, NBN, FZD2, CALM1,
DHFR, ESR2, KHSRP, APEX1, C3, EBF3, BCR, PAWR, NHLH1, VCAN, EFNA5, SMO, GRK6, ZNF521

Gene set: Medulloblastoma
